COG7
Homo sapiens, miEAA, NPInter mature

microRNAs (8):
hsa-miR-1264 hsa-miR-1287-5p hsa-miR-186-3p hsa-miR-3126-3p hsa-miR-433-3p hsa-miR-495-3p hsa-miR-512-3p hsa-miR-640
